Organism: Homo sapiens
Source: Human Phenotype Ontology gene annotations

Genes with this phenotype in their diseases (1):
- TRMU (tRNA mitochondrial 2-thiouridylase): aminoglycoside-induced deafness (OMIM:580000)

Phenotype: Aminoglycoside-induced hearing loss
Partial or complete loss of hearing following ingestion of aminoglycoside antibiotics.
Identifier: HP:0011975
Parent terms: is a Hearing impairment
